Rectal cancer childhood
Homo sapiens, Enrichr library Rare Diseases AutoRIF Gene Lists

Set type: genes associated with a disease
Resource: https://amp.pharm.mssm.edu/geneshot/

Genes (19):
AFP, AGA, APC, BMPR1A, CD99, FAP, FH, KY, LYN, MAL, MLH1, MSH2, MSH6, NBN, NF1, PMS2, PTEN, SMAD4, STK11
